response to acidic pH
Gallus gallus, Gene Ontology annotations

Any process that results in a change in state or activity of a cell or an organism (in terms of movement, secretion, enzyme production, gene expression, etc.) as a result of a pH stimulus with pH < 7. pH is a measure of the acidity or basicity of an aqueous solution.

Identifier: GO:0010447
Parent terms: is a response to pH
Child terms with annotated genes: cellular response to acidic pH (11)
Aspect: biological process
Evidence codes: IEA electronic annotation

Genes annotated directly (2):
- GPR65 (G protein-coupled receptor 65): involved in, IEA
- LGMN (legumain): involved in, IEA

Further genes annotated to more specific terms (10):
- PKD2L1 (polycystin 2 like 1, transient receptor potential cation channel)
- CHP1 (calcineurin like EF-hand protein 1)
- KCNK9 (potassium two pore domain channel subfamily K member 9)
- SCNN1G (sodium channel epithelial 1 gamma subunit)
- SCNN1A (sodium channel epithelial 1 alpha subunit)
- KCNK3 (potassium two pore domain channel subfamily K member 3)
- SCNN1D (sodium channel epithelial 1 delta subunit)
- SCNN1B (sodium channel epithelial 1 beta subunit)
- TRPV1 (transient receptor potential cation channel subfamily V member 1)
- GPR4 (G protein-coupled receptor 4)
